Set: M5 neuron(WBbt:0004465)
Species: Caenorhabditis elegans
Database: WormEnrichr library Anatomic Associations WormBase 2018
Set type: genes associated with an anatomical structure

Genes (22):
ceh-34, cho-1, dbl-1, dop-5, fax-1, flp-1, flp-13, flp-17, glr-8, gpa-2, gpla-1, kal-1, lite-1, ntc-1, rig-6, ser-7, tbx-2, unc-17, unc-53, unc-9, vab-15, xrn-2
